Phenotype: Anal margin squamous cell carcinoma
Species: Homo sapiens
Database: Human Phenotype Ontology gene annotations
Description: A squamous cell carcinoma that originates in the skin of the anal margin.
Identifier: HP:0030442
Parent terms: is a Anal margin neoplasm

Genes with this phenotype in their diseases (4):
- KRT5 (keratin 5): Dowling-Degos disease (ORPHA:79145, very rare)
- POFUT1 (protein O-fucosyltransferase 1): Dowling-Degos disease (ORPHA:79145, very rare)
- POGLUT1 (protein O-glucosyltransferase 1): Dowling-Degos disease (ORPHA:79145, very rare)
- PSENEN (presenilin enhancer, gamma-secretase subunit): Dowling-Degos disease (ORPHA:79145, very rare)
